Organism: Homo sapiens
Source: Enrichr library Elsevier Pathway Collection
Set type: genes taking part in a curated pathway
Resource: http://www.transgene.ru/disease-pathways/

Genes (22):
TGM2, HLA-DQB1, FOXP3, BCL2, IL6, CD226, IFNG, CD4, TLR4, IL2, IL15, MICA, TLR2, TNF, HLA-G, IL4, TGFB1, CTLA4, NOS2, FASLG, IL21, STAT1

Set: Proteins Involved in Celiac Disease
